GO term: spindle midzone
Species: Rattus norvegicus
Database: Gene Ontology annotations
Description: The area in the center of the spindle where the spindle microtubules from opposite poles overlap.
Identifier: GO:0051233
Synonyms: central spindle; spindle equator
Parent terms: is a cellular anatomical structure; part of spindle
Child terms with annotated genes: mitotic spindle midzone (13); meiotic spindle midzone (2)
Aspect: cellular component
Evidence codes: IBA biological aspect of ancestor; IDA direct assay; IEA electronic annotation; ISO sequence orthology; ISS sequence or structural similarity

Genes annotated directly (7):
- Aurkc (aurora kinase C): is active in, IBA | located in, ISO
- Cdc42 (cell division cycle 42): located in, ISS; ISO
- Cenpv (centromere protein V): is active in, IBA | located in, IEA; ISO
- Firrm (FIGNL1 interacting regulator of recombination and mitosis): located in, ISS; ISO
- Luzp1 (leucine zipper protein 1): located in, ISS; ISO
- Plk1 (polo-like kinase 1): located in, IDA PMID:12784254; ISO
- Unc119 (unc-119 lipid binding chaperone): is active in, IBA | located in, ISS; IEA; ISO

Genes annotated directly: located in, ISO (4):
- App (amyloid beta precursor protein)
- Racgap1 (Rac GTPase-activating protein 1)
- Ccdc69 (coiled-coil domain containing 69)
- Camk2b (calcium/calmodulin-dependent protein kinase II beta)

Genes annotated directly: located in, IEA; ISO (11):
Arl8b, Arl8a, Kif14, Kif20b, Rif1, Cdc6, Cenpe, Map9, Gem, Ctdp1, Pkp4

Genes annotated directly: is active in, IBA (7):
- Mapre2 (microtubule-associated protein, RP/EB family, member 2)
- Cdca8 (cell division cycle associated 8)
- Aurkb (aurora kinase B)
- Mapre1 (microtubule-associated protein, RP/EB family, member 1)
- Mapre3 (microtubule-associated protein, RP/EB family, member 3)
- Birc5 (baculoviral IAP repeat-containing 5)
- Aurka (aurora kinase A)

Further genes annotated to more specific terms (10):
Cttn, Eml1, Hnrnpu, Incenp, Kif18a, Kif18b, Map10, Numa1, Prc1, Rcc2
